Set: Abnormal Contextual Conditioning Behavior MP:0001469
Species: Mus musculus
Database: Enrichr library MGI Mammalian Phenotype Level 4 2024
Set type: genes associated with a phenotype
Resource: http://www.informatics.jax.org/

Genes (64):
Plat, Gabra5, Gabrd, Rai1, Npas2, Tmprss2, Adcyap1r1, Add2, Map2, Kl, Ptprz1, Eif2ak4, Lhx8, Thra, Slc6a1, Fzr1, Psen1, Syt4, Grm1, Mapt, Gnai1, Mapk1, Drd1, Kalrn, Arc,
Aak1, Abi2, Ptchd1, Lrp8, Rps6ka3, Kcnn2, Grm5, Il2ra, Cebpd, St8sia2, Epha6, Creb1, Nab2, Prkcg, Vgf, Vldlr, Ctnnd2, Camkk1, Amph, Prex1, Nrgn, Bdnf, Grm7, Camk2a, Ube3a,
Clip2, Grik2, Mecp2, Crem, Btg1, Ppp4c, Tsc2, Prkcb, Dlg4, Kctd16, Ryr3, Fez1, Tmod2, Gsk3b
